Organism: Schizosaccharomyces pombe
Source: PomBase single-locus phenotype annotations

Genes whose perturbation gives this phenotype (14):
- cnp3 (centromere protein): cnp3delta (deletion, microscopy) PMID:23697806
- coq3 (hexaprenyldihydroxybenzoate methyltransferase Coq3): coq3delta (deletion, microscopy) PMID:23697806
- coq4 (ubiquinone biosynthesis protein Coq4): coq4delta (deletion, microscopy) PMID:23697806
- imp1 (importin alpha family nuclear import signal receptor adaptor Imp1): imp1delta (deletion, microscopy) PMID:23697806
- med10 (mediator complex subunit Med10): med10delta (deletion, microscopy) PMID:23697806
- met14 (adenylyl-sulfate kinase): met14delta (deletion, microscopy) PMID:23697806
- mhf1 (protein mhf1): mhf1delta (deletion, microscopy) PMID:23697806
- rpl2701 (60S ribosomal protein L27): rpl2701delta (deletion, microscopy) PMID:23697806
- rpl902 (60S ribosomal protein L9): rpl902delta (deletion, microscopy) PMID:23697806
- rps1802 (40S ribosomal protein uS13): rps1802delta (deletion, microscopy) PMID:23697806
- SPOM_SPBC1709.03 (uncharacterized protein): vps3844delta (deletion, microscopy) PMID:23697806
- sua1 (sulfate adenylyltransferase): sua1delta (deletion, microscopy) PMID:23697806
- tcg1 (single-stranded telomeric-binding protein Tgc1): tcg1delta (deletion, microscopy) PMID:23697806
- vac7 (protein vac7): vac7delta (deletion, microscopy) PMID:23697806

Phenotype: viable vacuolated vegetative cell, abnormal cell shape, normal cell size
A cell phenotype observed in the vegetative growth phase of the life cycle in which a cell is viable, cell shape is altered, and cell size remains normal, and in which vacuoles are more visible (usually by microscopy) than normal.
Identifier: FYPO:0002476
Synonyms: viable, vacuolated, abnormal cell shape, normal cell size during vegetative growth
Parent terms: is a abnormal subcellular component during vegetative growth; is a viable vegetative cell, abnormal cell shape, normal cell size
